Gene set: epithelium development (GO:0060429)
Species: Caenorhabditis elegans
Database: WormEnrichr library GO Biological Process GeneRIF
Set type: genes linked to the term through PubMed papers that mention both

Genes (33):
act-1, aptf-2, aptf-4, cdc-42, ced-10, crml-1, dapk-1, dyn-1, eff-1, egl-43, fos-1, gdi-1, ins-11, lin-22, lin-44, mig-10, mig-2, ost-1, par-3, par-6, pax-3, pha-1, pinn-1, ptrn-1, rab-5,
sid-3, soap-1, sydn-1, trd-1, unc-60, unc-73, vab-1, wve-1
